Acid-sensing ion channel 1 (ASIC1)
Therapeutic Target Database, successful target

Gene: ASIC1
Synonyms: Brain sodium channel 2; BNaC2; Amiloride-sensitive cation channel 2, neuronal; ASIC1; ACCN2
Class: Amiloride-sensitive sodium channel
Function: Isoform 1 does not display proton-gated cation channel activity.

Drugs by highest clinical status
Approved: Amiloride (modulator)
Phase 1: PPC-5650 (modulator)
Investigative: PcTx1 (blocker)
